Organism: Macaca mulatta
Source: Gene Ontology annotations
Aspect: biological process
Evidence codes: IBA biological aspect of ancestor; IEA electronic annotation; ISS sequence or structural similarity

Genes annotated directly (6):
- BAX (BCL2 associated X, apoptosis regulator): involved in, ISS
- BLMH (bleomycin hydrolase): involved in, IBA
- CCL3 (chemokine (C-C motif) ligand 3): involved in, ISS
- PON1 (paraoxonase 1): involved in, IBA; IEA
- PON2 (paraoxonase 2): involved in, IBA
- PON3 (paraoxonase 3): involved in, IBA

Genes annotated directly: involved in, IEA (15):
- DHRS2 (dehydrogenase/reductase 2)
- BCL2 (BCL2 apoptosis regulator)
- AHR (aryl hydrocarbon receptor)
- SLC6A14 (solute carrier family 6 member 14)
- CCL5 (C-C motif chemokine ligand 5)
- SLC23A1 (solute carrier family 23 member 1)
- SLC30A4 (solute carrier family 30 member 4)
- TST (thiosulfate sulfurtransferase)
- SCN11A (sodium voltage-gated channel alpha subunit 11)
- MPST (mercaptopyruvate sulfurtransferase)
- AQP10 (aquaporin 10)
- SLC7A11 (solute carrier family 7 member 11)
- SLC6A4 (solute carrier family 6 member 4)
- SCFD1 (sec1 family domain containing 1)
- TRPM6 (transient receptor potential cation channel subfamily M member 6)

Further genes annotated to more specific terms (124):
A0A5F8A118, A0A5F8A269, A0A5F8AKU6, AADAC, ABCG2, ADH4, ADH5, ADK, AIFM2, AKR1A1, AKR7A2, ALDH1A1, ALDH3A1, ALOX5AP, APOA4, AQP8, AQP9, ATP7B, CAT, CCS, CERS1, CES2, CLIC1, CLYBL, CP,
CYGB, DUOX1, DUOX2, EDN1, EDNRA, EPX, ESD, F6UJ19, FABP1, GATD1, GPX1, GPX2, GPX3, GPX4, GPX5, GPX6, GPX7, GPX8, GSR, GSTK1, GSTM2, GSTM4, GSTO1, GSTO2, HAGH,
HAGHL, LANCL1, LOC106996453, LOC708874, LOC709273, LOC709451, LOC709619, LOC709712, LOC715623, LPO, LTC4S, MAPDA, MB, MGST1, MGST2, MGST3, MPO, MT1E, MT1F, MT1X, MT2A, MT3, MT4, MTARC1, NOS3,
NQO1, NXN, OSCP1, PARK7, PCSK1N, PGP, PINK1, PNKD, PRDX1, PRDX2, PRDX3, PRDX4, PRDX5, PRDX6, PRKN, PRXL2A, PTGES, PTGS1, PTGS2, PXDN, PXDNL, RAB40B, RALBP1, RDH11, RDH12,
SELENOT, SESN1, SESN2, SLC11A1, SLC17A3, SLC22A2, SLC29A4, SLC30A1, SLC30A10, SLC39A8, SLC47A1, SLC47A2, SLC67A1, SOD1, SOD2, SOD3, SRXN1, SUCLA2, SUCLG1, TPO, TRPA1, TXNRD1, TXNRD2, TXNRD3

GO term: response to toxic substance
Any process that results in a change in state or activity of a cell or an organism (in terms of movement, secretion, enzyme production, gene expression, etc.) as a result of a toxic stimulus.
Identifier: GO:0009636
Parent terms: is a response to chemical
Child terms with annotated genes: response to mycotoxin (1); cellular response to toxic substance (98); detoxification (119)
